Organism: Homo sapiens
Source: CellMarker 2.0
Tissue: Skin
Condition: Squamous Cell Carcinoma

Marker genes (4):
- CD79A (CD79a molecule): experiment (PMID 32579974)
- IGLL5 (immunoglobulin lambda like polypeptide 5): experiment (PMID 32579974)
- JCHAIN (joining chain of multimeric IgA and IgM): reported as IGJ; experiment (PMID 32579974)
- MS4A1 (membrane spanning 4-domains A1): experiment (PMID 32579974)

Cell type: B cell, Skin, Squamous Cell Carcinoma
Cell Ontology: CL:0000236
Papers: Multimodal Analysis of Composition and Spatial Architecture in Human Squamous Cell Carcinoma. Cell 2020 (PMID 32579974)
